# poly(G) binding

Organism: Danio rerio
Source: Gene Ontology annotations
Aspect: molecular function
Evidence codes: IBA biological aspect of ancestor

Binding to a sequence of guanine residues in an RNA molecule.

Genes annotated directly (1):
- dazap1 (DAZ associated protein 1): enables, IBA

Identifier: GO:0034046
Synonyms: poly(G) binding, within an RNA molecule; poly(rG) binding
Parent terms: is a poly-purine tract binding
